Hypoplasia Of Corpus Callosum
Homo sapiens, Enrichr library GeDiPNet 2023

Set type: genes associated with a disease
Resource: http://gedipnet.bicnirrh.res.in/

Genes (351):
AAR2, ACER3, ACO2, ACTL6B, ADAR, ADNP, AHCY, AHDC1, AIFM1, AIMP1, AIMP2, AKT3, ALDH6A1, ALX4, AMPD2, ANKRD11, AP4B1, AP4E1, AP4M1, AP4S1, AP5Z1, ARFGEF2, ARHGAP31, ARID1A, ARID1B,
ARID2, ARNT2, ARSI, ARX, ASNS, ASPM, ASXL1, ASXL3, ATN1, ATP13A2, ATP6AP2, ATP6V1A, B3GALNT2, BICD2, BRAF, BRAT1, C2CD3, CARS2, CASK, CC2D1A, CCDC174, CCDC88A, CDC42, CDK13, CDKL5,
CEP120, CEP290, CHD7, CHMP1A, CLCN4, CLIP1, CLP1, CNTNAP1, COASY, COG2, COG4, COG7, COPB2, CRADD, CRBN, CRPPA, CSPP1, CTNNA2, CTNNB1, CYP2U1, DAG1, DARS1, DARS2, DCHS1, DCPS,
DDHD2, DDX3X, DHCR7, DIAPH1, DNAH7, DOCK7, DPF2, DYRK1A, EARS2, EBP, EDC3, EFNB1, EIF2S3, EMC1, EPRS1, ERMARD, EXOSC8, EZR, FA2H, FAT4, FBXL4, FBXO31, FERRY3, FGFR1, FGFR3,
FKRP, FKTN, FLCN, FMN2, FOXG1, FRMPD4, FRRS1L, GABRB1, GBA2, GFER, GFM1, GJC2, GLRX5, GLUL, GMPPB, GNAO1, GPSM2, GPT2, GRIA3, GRIA4, GRIK2, GRIN1, GRIN2A, GRM7, HACE1,
HERC2, HIC1, HNMT, HSD17B4, HTRA2, IBA57, IER3IP1, IFIH1, IFT52, IGF1R, KANSL1, KATNB1, KCNA1, KCNQ2, KCNT1, KCNT2, KDM1A, KDM5B, KIDINS220, KIF1A, KIF2A, KIF5B, KIF5C, KIFBP, KLHL7,
KMT2A, LARGE1, LINS1, LMAN2L, LNPK, LONP1, LYRM7, MACF1, MAGED2, MAN1B1, MAP2K2, MAPK8IP3, MAPRE2, MBOAT7, MBTPS2, MDH2, MED23, MED25, MEF2C, METTL23, MFSD2A, MOCS1, MOCS2, MOGS, MRPS22,
MTOR, MTRFR, NADK2, NARS2, NDST1, NDUFA2, NEUROD2, NEXMIF, NFIA, NFIX, NHLRC2, NKX6-2, NONO, NPHP3-ACAD11, NSD1, NSUN2, NT5C2, OPHN1, OSGEP, PAFAH1B1, PAH, PARS2, PAX6, PCGF2, PCLO,
PCNT, PDE6D, PDHA1, PGAP1, PHGDH, PIGA, PIGC, PIGG, PIGN, PIGP, PIGQ, PIK3R2, PLAA, PNKP, POGZ, POLG2, POLR1C, POLR3A, POLR3B, POMT1, POMT2, PPP2CA, PPP2R1A, PRPS1, PRSS12,
PRUNE1, PSAP, PSAT1, PTCH1, PUF60, PYCR2, QARS1, RAB18, RAB3GAP1, RAB3GAP2, RAC1, RAI1, RARS1, RB1, REPS1, RERE, RHOBTB2, RMND1, RNASEH2A, RNASEH2B, RNASEH2C, RNF13, RNU4ATAC, ROGDI, RPS6KC1,
RSRC1, RTTN, SACS, SAMHD1, SARS1, SCN2A, SCN3A, SEPSECS, SETBP1, SGSH, SIK1, SIN3A, SIX6, SLC1A2, SLC1A4, SLC25A22, SLC25A24, SLC35A2, SLC45A1, SLC6A8, SLC6A9, SMARCA4, SMARCB1, SMARCC2, SMARCE1,
SMG9, SNIP1, SON, SOX11, SOX2, SOX4, SPG11, SPG21, SPTAN1, SRPX2, SSR4, ST3GAL3, STAG2, STAMBP, STIM1, STXBP1, SYNJ1, TAF1, TAF2, TARS2, TBC1D20, TBC1D23, TBCD, TBCE, TBCK,
TCF4, TECPR2, TECR, TGFB1, TMCO1, TMEM106B, TMEM47, TMTC3, TNIK, TOE1, TRAPPC14, TRAPPC6B, TRAPPC9, TREX1, TRIM8, TRRAP, TSEN2, TUBA1A, TUBB2A, TUBB2B, TUBB3, TUSC3, TYROBP, UBA5, UBE3B,
UBTF, UNC80, USP9X, VARS1, VPS11, VPS53, VWA3B, WARS2, WASHC4, WDR26, WDR45, WDR45B, WDR62, WDR73, WDR81, WT1, YWHAE, ZBTB20, ZC3H14, ZEB2, ZFR, ZFYVE26, ZNF148, ZNHIT3, ZRANB3,
ZSWIM6
